GO term: positive regulation of circulating fibrinogen levels
Species: Rattus norvegicus
Database: Gene Ontology annotations
Description: Any process that increases the quantity of fibrinogen circulating in the bloodstream.
Identifier: GO:0061755
Parent terms: is a regulation of circulating fibrinogen levels
Aspect: biological process
Evidence codes: ISO sequence orthology; ISS sequence or structural similarity

Genes annotated directly (1):
- B4galt1 (beta-1,4-galactosyltransferase 1): involved in, ISS; ISO
